Organism: Xenopus tropicalis
Source: Gene Ontology annotations
Aspect: molecular function
Evidence codes: IBA biological aspect of ancestor; IEA electronic annotation

Genes annotated directly (2):
- LOC493544 (adprh protein): enables, IEA
- adprh: enables, IEA; IBA

GO term: ADP-ribosylarginine-[protein] hydrolase activity
Catalysis of the reactions: H2O + N(omega)-(ADP-D-ribosyl)-L-arginyl-[protein] = ADP-D-ribose + L-arginyl-[protein], and H2O + N(omega)-(ADP-D-ribosyl)-L-arginine = ADP-D-ribose + L-arginine.
Identifier: GO:0003875
Synonyms: ADP-ribosylarginine hydrolase activity; ADPribosylarginine hydrolase activity
Parent terms: is a hydrolase activity, hydrolyzing N-glycosyl compounds; is a catalytic activity, acting on a protein
